Organism: Homo sapiens
Source: miEAA, miRTarBase mature

microRNAs (32):
- hsa-let-7b-5p
- hsa-miR-103a-2-5p
- hsa-miR-1229-3p
- hsa-miR-1277-5p
- hsa-miR-1305
- hsa-miR-153-5p
- hsa-miR-190a-3p
- hsa-miR-19b-3p
- hsa-miR-203a-3p
- hsa-miR-21-5p
- hsa-miR-23b-3p
- hsa-miR-2681-5p
- hsa-miR-329-3p
- hsa-miR-362-3p
- hsa-miR-3682-3p
- hsa-miR-383-5p
- hsa-miR-3941
- hsa-miR-431-5p
- hsa-miR-4729
- hsa-miR-4772-5p
- hsa-miR-4789-3p
- hsa-miR-4789-5p
- hsa-miR-5011-5p
- hsa-miR-5093
- hsa-miR-520d-5p
- hsa-miR-524-5p
- hsa-miR-5580-3p
- hsa-miR-5696
- hsa-miR-603
- hsa-miR-6083
- hsa-miR-651-3p
- hsa-miR-8485

microRNA set: ZMYM2
